microRNA set: CAMKK-AMPK signaling cascade (GO:0061762)
Species: Homo sapiens
Database: miEAA, GO Annotations indirect mature

microRNAs (84):
hsa-miR-5100, hsa-miR-26b-5p, hsa-miR-147a, hsa-miR-3666, hsa-miR-8063, hsa-miR-3198, hsa-miR-4309, hsa-miR-16-5p, hsa-miR-607, hsa-miR-103a-3p, hsa-miR-6822-5p, hsa-miR-101-3p, hsa-miR-3664-3p, hsa-miR-4781-3p, hsa-miR-1289, hsa-miR-424-5p, hsa-miR-301a-3p, hsa-miR-148b-3p, hsa-miR-4294, hsa-miR-4295, hsa-miR-130b-3p, hsa-miR-15b-5p, hsa-miR-6833-5p, hsa-miR-154-3p, hsa-miR-3190-3p,
hsa-miR-520d-5p, hsa-miR-4638-3p, hsa-miR-301b-3p, hsa-miR-297, hsa-miR-4698, hsa-miR-1298-5p, hsa-miR-185-5p, hsa-miR-30e-5p, hsa-miR-128-3p, hsa-miR-3613-5p, hsa-miR-5584-5p, hsa-miR-579-3p, hsa-miR-519b-3p, hsa-miR-29b-3p, hsa-miR-9-5p, hsa-miR-4491, hsa-miR-451b, hsa-miR-15a-5p, hsa-miR-33a-5p, hsa-miR-137-3p, hsa-miR-644a, hsa-miR-9500, hsa-miR-130a-3p, hsa-miR-6854-5p, hsa-miR-4657,
hsa-miR-454-3p, hsa-miR-16-2-3p, hsa-miR-195-3p, hsa-miR-8078, hsa-miR-497-5p, hsa-miR-3149, hsa-miR-6838-5p, hsa-miR-664b-3p, hsa-miR-561-3p, hsa-miR-519c-3p, hsa-miR-19b-3p, hsa-miR-195-5p, hsa-miR-548e-5p, hsa-miR-6750-5p, hsa-miR-567, hsa-miR-6818-5p, hsa-miR-4330, hsa-miR-652-3p, hsa-miR-524-5p, hsa-miR-675-3p, hsa-miR-26a-5p, hsa-miR-19a-3p, hsa-miR-1305, hsa-miR-519a-3p, hsa-miR-487a-3p,
hsa-miR-1288-5p, hsa-miR-3690, hsa-miR-299-3p, hsa-miR-7847-3p, hsa-miR-100-5p, hsa-miR-1-5p, hsa-miR-3911, hsa-miR-582-5p, hsa-miR-30a-5p
